Organism: Homo sapiens
Source: Enrichr library Rummagene transcription factors
Set type: gene sets mined from supplementary tables of open-access papers
Resource: https://rummagene.com/

Genes (15):
ARID2, CASP8, CDKN2A, CHD4, CTNNB1, DDX3X, DICER1, EPHB3, GNA11, HDAC9, HRAS, KIT, MAP2K2, NF1, RB1

Set: PMC6398173-oncotarget-10-930-s003.docx-8-ARID2 ARID2
Study: PMC6398173
